Disease: developmental coordination disorder
Species: Homo sapiens
Database: Rat Genome Database disease ontology annotations
Description: A specific developmental disorder that involves disordered motor skills where coordinated muscle movement is impaired.
Identifier: DOID:9923
Synonyms: developmental coordination disorders; motor skills disorder; motor skills disorders
Parent terms: is a specific developmental disorder; is a Neurodevelopmental Disorders
Evidence codes: EXP inferred from experiment; ISO sequence orthology

Genes annotated directly (14):
- AKAP5 (A-kinase anchoring protein 5): EXP from CTD PMID:18711127
- CAMKMT (calmodulin-lysine N-methyltransferase): EXP from CTD PMID:26247364
- CLN6 (CLN6 transmembrane ER protein): EXP from CTD PMID:23789114
- CNR1 (cannabinoid receptor 1): EXP from CTD PMID:26460022
- DISC1 (DISC1 scaffold protein): EXP from CTD PMID:26754951
- FGFR2 (fibroblast growth factor receptor 2): EXP from CTD PMID:16465081
- NDUFS4 (NADH:ubiquinone oxidoreductase subunit S4): EXP from CTD PMID:24935635
- OGG1 (8-oxoguanine DNA glycosylase): EXP from CTD PMID:18768699
- PAFAH1B1 (platelet activating factor acetylhydrolase 1b regulatory subunit 1): ISO PMID:10541472
- PTEN (phosphatase and tensin homolog): EXP from CTD PMID:9286463
- RPTOR (regulatory associated protein of MTOR complex 1): EXP from CTD PMID:32773031
- SHANK1 (SH3 and multiple ankyrin repeat domains 1): EXP from CTD PMID:20868654
- SOD1 (superoxide dismutase 1): EXP from CTD PMID:29434186
- SQSTM1 (sequestosome 1): EXP from CTD PMID:32773031
